Organism: Homo sapiens
Source: KEA3, The Kinase Library library
Content: substrates predicted from peptide-array kinase motifs

Predicted substrates (59):
- KIRREL1 (kirre like nephrin family adhesion molecule 1)
- ERBB3 (erb-b2 receptor tyrosine kinase 3)
- NTRK1 (neurotrophic receptor tyrosine kinase 1)
- EFNB1 (ephrin B1)
- ESYT2 (extended synaptotagmin 2)
- STAT3 (signal transducer and activator of transcription 3)
- RASGRP4 (RAS guanyl releasing protein 4)
- SRSF1 (serine and arginine rich splicing factor 1)
- DDR1 (discoidin domain receptor tyrosine kinase 1)
- EFNB2 (ephrin B2)
- PHB2 (prohibitin 2)
- WDR62 (WD repeat domain 62)
- MPRIP (myosin phosphatase Rho interacting protein)
- CLK3 (CDC like kinase 3)
- TRPC3 (transient receptor potential cation channel subfamily C member 3)
- GOT2 (glutamic-oxaloacetic transaminase 2)
- FCGR2C (Fc gamma receptor IIc (gene/pseudogene))
- DAPK1 (death associated protein kinase 1)
- TYK2 (tyrosine kinase 2)
- SIPA1L1 (signal induced proliferation associated 1 like 1)
- CBARP (CACN subunit beta associated regulatory protein)
- NTRK2 (neurotrophic receptor tyrosine kinase 2)
- IFNAR2 (interferon alpha and beta receptor subunit 2)
- GTF2F2 (general transcription factor IIF subunit 2)
- IRS1 (insulin receptor substrate 1)
- GSTP1 (glutathione S-transferase pi 1)
- EGFR (epidermal growth factor receptor)
- ADD2 (adducin 2)
- PRKD2 (protein kinase D2)
- NTRK3 (neurotrophic receptor tyrosine kinase 3)
- SRP14 (signal recognition particle 14)
- GAB2 (GRB2 associated binding protein 2)
- PWP2 (PWP2 small subunit processome component)
- RBM12 (RNA binding motif protein 12)
- ESYT1 (extended synaptotagmin 1)
- UBAP2L (ubiquitin associated protein 2 like)
- CSF3R (colony stimulating factor 3 receptor)
- TRA2A (transformer 2 alpha homolog)
- SCEL (sciellin)
- SNAP23 (synaptosome associated protein 23)
- PLEKHA7 (pleckstrin homology domain containing A7)
- PRKCD (protein kinase C delta)
- DDR2 (discoidin domain receptor tyrosine kinase 2)
- NEDD4 (NEDD4 E3 ubiquitin protein ligase)
- TRA2B (transformer 2 beta homolog)
- CD2AP (CD2 associated protein)
- TTN (titin)
- BAG3 (BAG cochaperone 3)
- FLVCR1 (FLVCR choline and heme transporter 1)
- FCGR2A (Fc gamma receptor IIa)
- ELMO2 (engulfment and cell motility 2)
- PLPPR4 (phospholipid phosphatase related 4)
- MST1R (macrophage stimulating 1 receptor)
- ITSN1 (intersectin 1)
- MALL (mal, T cell differentiation protein like)
- IRS2 (insulin receptor substrate 2)
- EIF3I (eukaryotic translation initiation factor 3 subunit I)
- IRS4 (insulin receptor substrate 4)
- EZR (ezrin)

Kinase: JAK1 (Janus kinase 1)
